# rno-miR-22-5p

Organism: Rattus norvegicus
Source: miRDB v6.0
Method: targets predicted by MirTarget, scored from 50 to 100; a score above 80 is most likely real

Predicted targets, score 80 to 90 (46):
Abcd3, Aff1, Ampd2, Ankrd6, Arhgef2, Asb3, Bloc1s6, C18h5orf63, Cnga2, Cxxc5, Dlg2, Esm1, Fbxo33, Gata4, Gata6, Gpbp1, Gpr180, Lhfpl6, Mcmdc2, Mrpl18, Mybl1, Naa15, Nedd9, Npy1r, Oaz2,
Ppm1b, Psat1, Rap1a, Rbpj, Rdh11, Reps1, Rpgrip1l, Sat1, Scamp1, Serpinb5, St13, Suco, Sumo1, Synj2, Tmem229a, Tprn, Uxs1, Vamp3, Vldlr, Zbtb20, Zfp157

Predicted targets, score 90 to 100 (20):
- Socs5 (suppressor of cytokine signaling 5)
- Cltc (clathrin heavy chain)
- Pdzd8 (PDZ domain containing 8)
- Kank2 (KN motif and ankyrin repeat domains 2)
- Zfp458 (zinc finger protein 458)
- Vps26b (VPS26 retromer complex component B)
- Rgn (regucalcin)
- Camta1 (calmodulin binding transcription activator 1)
- Tle4 (TLE family member 4, transcriptional corepressor)
- Wasf1 (WASP family member 1)
- Cryzl2 (crystallin zeta like 2)
- Epha4 (Eph receptor A4)
- Ddx52 (DExD-box helicase 52)
- Rgs1 (regulator of G-protein signaling 1)
- Acly (ATP citrate lyase)
- Trpm3 (transient receptor potential cation channel, subfamily M, member 3)
- Dcaf1 (DDB1 and CUL4 associated factor 1)
- Lyn (LYN proto-oncogene, Src family tyrosine kinase)
- Klhl38 (kelch-like family member 38)
- Syt4 (synaptotagmin 4)
